GO term: trehalose transmembrane transporter activity
Species: Drosophila melanogaster
Database: Gene Ontology annotations
Description: Enables the transfer of trehalose from one side of a membrane to the other. Trehalose is the disaccharide alpha-D-glucopyranosyl-alpha-D-glucopyranoside that acts of a reserve carbohydrate in certain fungi, algae and lichens.
Identifier: GO:0015574
Synonyms: trehalose permease activity
Parent terms: is a disaccharide transmembrane transporter activity
Aspect: molecular function
Evidence codes: IDA direct assay

Genes annotated directly (3):
- pippin (pippin): enables, IDA PMID:33551766
- Tret1-1 (Trehalose transporter 1-1): enables, IDA PMID:20035867; IDA PMID:34032568
- MFS3 (Major Facilitator Superfamily Transporter 3): enables, IDA PMID:33551766

Shown not to apply (1):
- Tret1-2 (Trehalose transporter 1-2): enables, IDA PMID:20035867
